Histiocytic proliferation
Homo sapiens, DisGeNET, all sources

UMLS: C1533022
Class: Disease or Syndrome

Score below 0.1, mostly text-mined (7):
- ALK (ALK receptor tyrosine kinase)
- CD68 (CD68 molecule)
- EPHB2 (EPH receptor B2)
- MAPK1 (mitogen-activated protein kinase 1)
- S100A1 (S100 calcium binding protein A1)
- S100B (S100 calcium binding protein B)
- CD163 (CD163 molecule)
